secretion by lung epithelial cell involved in lung growth
Canis lupus familiaris, Gene Ontology annotations

The controlled release of liquid by a lung epithelial cell that contributes to an increase in size of the lung as part of its development.

Identifier: GO:0061033
Parent terms: is a secretion by cell; part of lung growth
Aspect: biological process
Evidence codes: IEA electronic annotation

Genes annotated directly (1):
- FGF10 (fibroblast growth factor 10): involved in, IEA
